Organism: Homo sapiens
Source: Enrichr library Transcription Factor PPIs
Set type: proteins that physically interact with the named protein or belong to its complex

Genes (43):
APP ASH2L BPTF CEBPB E2F3 ELAVL1 EP300 ESR1 FOSL1 GTF2I GTF2IRD1 GTF3C1 HCFC1 HDAC9 KAT2B MAPK14 MAX NFYA PARP1 PPP1CC PPRC1 PRKDC PRMT1 RBBP4 RBBP5
RBBP7 SETD1A SMARCA1 SMARCA4 SMARCA5 SREBF1 SUMO2 SUPT5H TAF6 TCF3 TCFL5 TOP2B TRRAP UBC USF2 WDR5 XRCC5 XRCC6

Gene list: USF1
